Organism: Sus scrofa
Source: Gene Ontology annotations
Aspect: molecular function
Evidence codes: IEA electronic annotation

Genes annotated directly (1):
- DICER1 (dicer 1, ribonuclease III): enables, IEA

Further genes annotated to more specific terms (30):
AGO2 AGO3 ARB2A DDX21 DHX9 FMR1 HNRNPA1 LOC100522163 LOC102165761 MBD2 MECP2 PIWIL1 PIWIL2 PIWIL3 PNPT1 PRKRA PUM1 PUM2 QKI RC3H1 SOX4 TARBP2 TLR7 TLR9 TRIM71
YBX1 ZC3H10 ZC3H7A ZC3H7B ZNF346

GO term: regulatory RNA binding
Binding to a small regulatory RNA, a short RNA (usually 50-200 nt long) that is either independently transcribed or processed from a longer RNA by an RNAse enzyme.
Identifier: GO:0061980
Parent terms: is a RNA binding
Child terms with annotated genes: piRNA binding (4); siRNA binding (12); miRNA binding (18)
